Set: Retina Homeostasis (GO:0001895)
Species: Homo sapiens
Database: Enrichr library GO Biological Process 2026
Set type: genes annotated to a Gene Ontology biological process
Resource: http://www.geneontology.org/

Genes (13):
ARMS2, ATP1B2, BBS4, CCDC66, CDH3, CNGB1, CRB2, POC1B, RPE65, SLC28A2, SOD1, TULP1, WHRN
